Organism: Homo sapiens
Source: Harmonizome dataset CCLE Cell Line Gene Expression Profiles
Set type: cell line
Association: gene-cell line associations by differential expression of gene across cell lines
Measurement: gene expression by microarray

High expression (842):
LOC284661, DPEP3, FES, DECR2, NADK, NIPSNAP3B, KDM8, KLHDC4, POLDIP3, LOC286367, TSN, MIR600HG, WIPI2, CCDC167, POLE3, AACSP1, C2orf81, CENPM, SGF29, YLPM1, CMTR1, GANC, RANBP3, THOP1, CDHR3,
NKAPD1, ZNF296, TBCK, SMDT1, XYLT1, EHMT1, STAT6, GPER1, CPNE5, GPR146, SACS-AS1, CFAP92, IGHV2-5, PYGM, LOC441179, SYK, TIMM8B, CIPC, PKN3, H2BC14, ZNF775, TTC21A, PPIL1, GATB, SNU13,
FZR1, RNFT2, RAPGEF1, CCDC61, PITPNM2, MCM7, TEDC2, MARF1, DDB1, FAM193A, MRPS18A, BICD2, GCDH, ACSS1, RPUSD2, ELF2, LOC100507616, GIMAP8, TCL1B, IGHV3-72, CTCFL, C10orf71, MYF6, ZBTB39, CDC42,
ADAT3, DDX54, CD72, FGD2, HMG20A, RUBCNL, PLD4, NSMCE1, H2BC8, MYBL2, H2BC3, REPIN1, PPP6C, MRPL23, CPSF7, RBX1, SYT17, BAZ2A, MEX3C, PLEKHG1, PCBP1, SMARCD1, RNGTT, ST6GALNAC4, CACTIN,
ARL3, APBB1IP, UMODL1, C12orf42, SSX5, LOC400548, SF1, TCL1A, CLEC4A, LOC100506258, RNASEH2B, TSTD2, CLDN23, PPP2R3B, HIGD2A, CUEDC2, AP3B1, GCN1, STARD7, STRBP, MROH8, CDC42BPB, RBM20, MCM3, ZCCHC3,
PPP1R16B, LOC100130458, LOC728743, MRPL54, TTLL11, RASAL1, C6orf89, MAJIN, RIPOR1, CCT7, NUBP1, SHMT2, POLA2, TRDV3, UXT, CCDC22, TDP1, RMI2, ADARB2-AS1, UBE2D2, USP28, BCOR, MTMR1, BLOC1S4, SIGLEC9,
SPIB, PLA2G2D, IGHE, ADPRHL1, LDB3, MAP4K2, LOC100506405, WEE1, ARFGAP2, H2AC17, PPP1R9B, HADH, H4C6, IGHM, LOC339685, ABI1, PRAG1, MRPS27, KAT5, RC3H2, SH3TC1, GEMIN7, UVRAG, ZNF804A, PKNOX1,
POLG, PPM1G, ABCG1, DMD, SMARCA5, BICRA, LRCH4, ZNF653, FOXN4, TRAPPC2L, POU2F2, IKZF1, DOK3, RIOX1, SAFB, POLR2E, NOXA1, TMEM131L, RITA1, DCAF15, CCNF, GALT, JAML, SMARCB1, PRSS30P,
CIRBP, PTCH1, ATXN7L2, CRTC3, RNF8, PPFIBP2, POLD2, CBFA2T3, GGA2, HLA-DRB6, SIT1, XPO5, DNMT3A, MEIG1, RHBDD1, NPPA, FBXO41, C16orf86, LOC100505564, LINC00163, SCN4A, MRO, DDX41, TPGS1, ZHX2,
RAVER1, IRF8, ST6GALNAC6, SIRT4, AIP, TNFRSF13C, PSME3IP1, RPRML, CARD11, TEX10, WASF2, FLJ41757, MND1, NDUFA11, TICRR, POU2AF1, CDCA4, MEPCE, RBM38, LSP1, GLI1, IGHD, WSCD2, AANAT, USP39,
ZNF777, RPS23, RPS3, DOT1L, NHP2, FEN1, TYSND1, MARCHF9, GLRA3, TRAF3, TACC3, FAM76A, CXCR4, YJU2, GPM6A, MEN1, MCM2, NELFA, FARSA, C22orf39, QARS, MPEG1, TUBA8, WDR83, MMS19,
NCAPH, SREBF2, KIF22, BEND3, ALOX5, INTS5, PIK3C2B, GINS2, ADSL, TMEM100, GAB1, H3C3, POLH, MTHFSD, TRAPPC14, RNF41, ENO3, SAMD1, APOBEC2, XRCC3, CRY2, RCSD1, TRIR, PTPN18, FCGR2B,
SEPTIN6, NAT10, PPP1R10, FPGS, POMC, TCF3, PHF2, CHST2, IQSEC1, ATP6V1E2, MSL3, EEFSEC, CCDC69, PDE4A, SGSM3, WDR54, RBM8A, ZBTB17, SNX22, HNRNPD, DDX28, SFTPB, CYFIP2, CXXC1, CLEC16A,
MAP3K1, PLEKHJ1, CCDC191, FGD3, EDC4, TFIP11, FAM53B, PLCL2, AFF3, DPF2, BLK, MPND, PCP2, CD180, NUDT6, DPEP2, CDC25B, DEPDC5, CD79B, RBM15B, LOC730236, HCFC1, ACO2, MAGEB2, TMPRSS3,
SNX25, RPP25, ATP5MJ, HTR6, ZC3H4, NOC4L, HADHA, TBC1D1, FRMPD3, GLYATL2, ZNF384, PILRA, NUP93, MCRS1, KCNK7, TLR9, NXT2, TTC31, KDM2B, DIABLO, CCDC112, H3C8, UBA1, ZFTA, SMIM14,
ENKD1, PPM1K, LRRC61, NRF1, IGKV4-1, STX7, IGKV1D-8, NFKBIE, CAMKMT, TBL3, MGMT, WDFY4, FBXO10, LINC00494, MBD6, PRSS21, RPIA, ENDOG, SH2D4B, ARHGAP9, PKIG, MARCHF1, RANBP1, HEXD, SMU1,
SPINDOC, DNPH1, PSMB10, RBM17, TRAJ41, MAP2K5, DTX1, ARL6IP4, CLMN, QRSL1, ZNF592, UBR7, NSMCE3, PIK3CD, INTS11, ZNF511, STARD9, MIDEAS, CSK, FEM1A, TRAPPC6A, RIPOR2, ZNF22-AS1, ZW10, KYAT1,
ARPC5L, DIP2C, ODF2, CTDSP2, TSC2, CCNA2, SMYD5, INSYN2A, MID1IP1, RPS6KB2, CDK4, MYL11, RAD51, C4orf46, PMS2P1, PHRF1, BACH2, IGLV6-57, RUVBL1, HNRNPUL1, ADCK2, TFEB, TRRAP, RALGPS2, PRDM15,
LHPP, PUM2, HDGFL2, RNF113A, PABIR1, TBCC, DCTN2, GDF11, ADO, BYSL, BRF1, FCRL2, RBM14, FUOM, TRAC, ZNF3, RPGRIP1, PDCL, RAD54L2, DLAT, SEC24B-AS1, IMP4, TMEM268, ST13, EIF2B4,
SF3B2, XRCC1, SUV39H1, SEMA4D, INTS15, N4BP3, NOAZFP, PRR14, SNX29, KLRB1, LSM7, OARD1, FCMR, CHAMP1, HSD17B10, SOX30, SSX3, CABLES2, INPP5J, MZT2A, MCUB, PARP1, CDKN2AIP, EXOSC1, ARID1A,
TLR7, RMND5A, LY86, NFKBID, IDH3B, SETDB2, DIRAS1, CEP72, GATD3, MRTFA, LOC100128361, TAF6, XCR1, TUBB4A, SYVN1, PIN1, SIPA1, CLCN6, BMP7, ITPR2, SMARCA4, ZNF106, ALKBH7, IST1, TBC1D22B,
SNN, FAM53A, PRKCB, NDUFS7, MIF4GD, BEND4, METTL1, NDUFA2, SLC68A1, LOC100271832, PSD4, ZNF672, SGTA, ADGRD1, H3C7, PTRHD1, PSMD13, RNASEH1, TYK2, ERMN, EIF3G, RHOBTB2, ZBTB3, STMN1, FOLR2,
PPP2R5D, PPP1CA, AP3M1, NAP1L4, C12orf43, MRNIP, TLE5, DHX38, JADE3, ASPHD2, H2AC8, ASMT, KDM4B, PAPSS1, CWF19L1, KLRC4, LOC100507468, CD247, CAPN11, TRPM4, PI4KA, C9orf43, H4C4, SNRNP200, BMP3,
SLC25A30, CHST15, ZNF746, PPP5C, SRL, HIKESHI, MSI2, REM2, THOC6, NOSIP, PLCG2, KLHL14, RELB, SF3A3, ESR2, RIC3, H3C2, ZKSCAN2, CBLL1, TERF2, FXYD7, FADS3, TMA16, IGKC, PPP2R2D,
POLM, FBXO46, GPANK1, GRIK3, ISL2, SNRPA, SNAP29, C2orf42, NTPCR, ZBTB42, BLNK, SNRNP35, ALLC, TAF6L, LINC00528, GAR1, MTHFD1, RPLP2, SGPP1, VPS4A, RNF126, EXOSC5, PHB2, ADGRG5, H1-3,
AHCY, RUBCN, SNRPD2, LOC100506844, OR10A4, OSGEP, LEMD3, H2BC6, WHRN, CEACAM21, NCBP1, RCBTB1, H4C2, SNX30, TAGAP, EXO1, LOC400958, KDM3B, COX19, H3C1, MBD3, THAP7-AS1, BAP1, RPAP1, SIN3A,
CYP2C19, USP7, SPEN-AS1, PRPF4, RMND5B, PARP11, STK32C, GUCA1A, PYGO2, PRKX, SSRP1, ORAI2, PSMA8, XPA, RTF1, UBL7, CPSF4, MED4, HDAC6, HLA-DRA, MED20, TBC1D7, GPR18, CACNA1A, SCARNA2,
PIM1, MPV17L2, CNOT8, RPS14, FCRLA, E2F1, CHTF8, PPP1R35, CHAD, SMAD4, NDUFC1, TBC1D10B, ILF3, SERHL2, CCR9, SWSAP1, SMARCC1, CDCA5, KLF16, DGUOK, MAD2L1, AICDA, PDCD4, CXCR5, IL10,
RASGEF1B, HLA-DOB, MIB2, CTCF, SGCA, CCDC54, LOC283194, UPK3A, RBM10, UBE2R2, PNPLA5, KHSRP, DNAJC4, ALDH5A1, CRYBA4, RCC2, SMARCC2, UROS, H3C4, PRMT7, TNRC6B, NACA4P, RFC2, RNF20, SLC2A5,
NIBAN3, STK11, RNASEH2A, NUDT1, NOLC1, CLK2, LOC150051, RHBDF2, RSL1D1, VPREB3, CSRP2, MGC16275, RBM4B, TNFSF9, KCNA6, CPSF3, ZNF398, WWC3, BTK, HLA-DMA, HIP1, KREMEN2, RNASE6, SHLD1, CD5,
FAM76B, DENND4B, CCR2, GATAD2B, MYBPC2, GEMIN8, ARHGAP19, HMX2, NFATC1, GNG3, GTF2F1, AMBRA1, NUDC, ANKRD36BP2, SPATC1L, TMEM201, SIRT6, UCP2, GTF3C2, BCL7A, LAG3, TIMELESS, BTG2, FCRL5, TBC1D24,
SASH3, FAM193B, RASSF6, WDR5, POLD1, EXOSC9, FOXP1, SH3BGRL, NDUFA7, GPR183, NEMP1, FIBP, UBE2D3, DHPS, ZNF821, KCNJ1, RBM33, SLC7A3, NFATC4, TXNDC11, SAE1, LOC100507599, CCNK, ADORA2A, NELFB,
FXN, TCAM1P, BTF3P11, XAB2, LINC00427, ATP5F1B, NXPH4, CNR1, VPS37D, IDH2, MED6, ZNF709, SERPINB11, IL16, LOC100505622, TLX2, DMAC2, LOC100130856, SFMBT2, LAMP5, PRMT6, CCR7, CHN2, CCDC9, RGS16,
FCRL1, KIAA0040, UBE2G1, NOTCH4, RNPS1, POU3F3, SRCAP, ZNF236, WAS, LAS1L, PHYHD1, FAU, LOC400099, SEPTIN9, IL2RA, BBOX1, GTPBP1

Low expression (301):
ERGIC2, SLC35A3, CDC50A, WASL, RTCA, JKAMP, RAB2A, GOLT1B, TMEM59, ADAM9, LIMS1, BLZF1, SLC30A7, USP40, NSAP11, CCDC47, PIGK, GINM1, KDELR1, PKN2, SESTD1, LEPROT, TM2D1, ANKIB1, BAZ2B,
DEPDC1, USO1, VMP1, ATP6V1C1, TMED5, ABHD5, ALG10B, DNAJC3, MAP3K13, ZNF57, GK5, DPY19L4, TMEM147, VPS50, NAA60, ASCC3, EMC2, ATG5, IBTK, FPGT, DCUN1D1, MOSPD1, TM2D2, RTN4RL2, NAB1,
ATP2C1, PRKCI, NDEL1, ZNF800, PSMA3, KLHL10, MAST2, CERS6, ARL1, BCAP31, SCP2, RNF11, SLC22A5, SERINC1, PLEKHA3, ATP13A3, NBEAL1, TXNDC12, CNIH1, HSPA4L, SCFD1, ERO1A, SPRED2, GLMN, SCYL2,
RB1CC1, TMEM31, ZMPSTE24, NUCB2, ZCCHC14, PLPP5, DHCR24, WWP1, PLEKHA5, ALG6, ARL6, DDAH1, SLK, DNM1L, MALRD1, GPRIN3, ZNF587, PIGL, ASAP1, CTTNBP2NL, UBE2W, NBR1, CPD, CCNE2, SDF2L1,
BMPR2, MED10, RPAP2, PNLDC1, ODR4, GNPNAT1, TM9SF1, TSPYL6, NIT2, TMEM14C, IL6ST, GNPTAB, LCA5, SLC52A2, IL13RA2, ITGAV, SLC5A4, RAD54B, FAM209A, FAHD1, ANO10, DCTN6, OTUD6B, LRFN5, ABRACL,
COA7, IMPACT, DNTTIP2, HEXB, PPT1, PDCD10, GOLGA2, POMGNT1, NBN, URB1-DT, TBC1D4, EXD2, SSR3, ZZZ3, DNASE1L1, HSP90B1, BPNT2, OR2M4, OSBPL1A, CAPN2, PAM, RIBC2, MIR205HG, TM9SF2, OSGIN2,
LRRC8D, DST, ARFGEF1, CCDC14, SHANK2-AS3, VPS54, CCNC, AIG1, MAPK6, SNAPC1, MYO1B, THAP6, IFRD1, CST5, GRIN2D, MANEA, REEP5, TPM1, PXDC1, ZBTB8A, RAPH1, ST7, GALNT11, PIK3CB, KRABD5,
RAB27A, LOC441666, MTX3, SEC61A1, MTERF3, GNPTG, ZCRB1, MS4A3, DNAH7, SSC5D, CEP290, HNRNPLL, ABCD3, WFDC10A, PPFIBP1, ADGRA3, NEDD4, ARNT2, PLSCR1, TRAK2, FRS2, DRG2, CD59, MIR3682, GCC2,
EPRS1, FZD6, PRKAA1, ZNF697, ANKRD13C, PGM3, ANO6, CPA1, WDFY3, PAK1, SPATA9, PCDHB6, VPS13B, CD164, ANXA4, ZNRF1, CSTB, ITGB5, SPPL2A, NCKAP1, FITM2, NIBAN2, LRP12, NDFIP2, VTCN1,
PCDHB3, STK3, TMEM87B, SH3RF1, CTNNA2, STXBP5, AP2B1, LRFN3, SMPDL3A, MYO6, PEX11A, ADAMTS16, TYW3, DBT, MOCS2, POLR2K, BMAL2, C1GALT1C1, ACTN1, MS4A8, VAMP7, PCNX2, PNLIPRP2, TRAV21, SNX16,
DENND1B, CALU, COLEC12, NFE2L2, REXO2, MDGA2, LINC01555, SLC25A36, MB21D2, RSRC1, SRPRA, TEAD1, GPAA1, SYNJ2BP, PEMT, COPS5, MMP20, LOC646762, RPE, CD58, TDRP, ZNF30, PCDHB7, AZI2, MAN1A2,
MAP2K4, PGAP1, ZNF512B, CMAS, ALG12, ZNF442, AKAP9, DCBLD1, ASPH, SEC11A, SLC38A6, ZMYM1, TMEM9B, SEPTIN10, LY6K, GOLIM4, BTF3L4, IQCF6, COPB2, ALG14, NEK7, DHRS7B, MTMR9LP, OMD, FMR1,
AGK

Gene list: JEKO1
